# SRF (serum response factor) (part 1 of 6)

Organism: Homo sapiens
Source: GTRD 20.06
Method: at least one ChIP-seq meta-cluster of the factor in the promoter, -1000 to +100 bp from the transcription start site

Bound genes (17543):
PPARGC1A, PFKL, MAPKAP1, ENSG00000267268, NTN4, ENSG00000203497, TAT, CSF2RB, DIRAS3, ESYT1, RPL29, TRMU, LINC00484, SLC25A16, AUP1, OSGIN1, ENSG00000281311, KCNQ1, TNRC18, IDH3B, DERL3, KCNA3, ASPH, ZC2HC1C, YJU2B,
WNT2B, SEPTIN10, ARHGAP19-SLIT1, PRAG1, MED15, GTF2IRD2, GGA3, ENSG00000228121, YPEL5, FILIP1L, METTL14, SLC1A2-AS2, PITPNM3, MED14, MIR759, ENSG00000275069, ENSG00000196826, DDAH1, RAB28, AC121761.2, LINC01902, SPATA2L, SLC43A3, ATP1A3, LOC105372295,
MCM5, RNVU1-14, BCORL1, SPARC, PHF5A, HTR7P1, NXF3, TGFA, SCIMP, DCTN1, ENSG00000279140, EMCN, KRAS, LRP1B, NPR1, SMIM19, IGLV1-44, AC104411.1, ZNF488, PRKAB1, KCNJ6, SP7, GALK2, COX8C, SSTR5-AS1,
LINC02410, SLC3A2, HSDL1, LOC105374910, LYRM2, SLC35E4, AC009570.1, INO80C, SANBR, ANKRD13D, ENSG00000267314, AC087222.1, ENSG00000260565, CCDC88C, ENSG00000230955, CCDC61, FIGN, CFAP263, AL121761.1, KRIT1, ZWILCH, PMEPA1, MIR3142HG, RNF43, ENSG00000283269,
MARK4, ASPHD1, ZFYVE26, ENSG00000258311, SIX2, SEMA4G, MPC2, SDR39U1, ENSG00000214439, PCSK7, CETN3, RAB2A, SIX4, IGSF3, THUMPD3, GLDN, CHPF, PCDHA12, ITPR1, ENSG00000251298, AC087623.2, ENSG00000272916, MIR148B, NDUFAF1, MCMBP,
DLL1, LOC105274304, TMC8, CREB3, RNU6-900P, RBM4, CCDC126, ATXN10, HAX1, MSL2, BIN3, FHIP1B, MAN2C1, ERP44, GTPBP4, SLC35B3, SLC38A1, ARHGEF17, REV1, KCND2, SMTNL2, FBRSL1, CPEB2, AC022613.2, ARL8A,
NFRKB, TUBA4B, ENSG00000249599, AC021087.4, ZNF211, TRNAU1AP, DEFB123, IGHV1-18, ENSG00000267986, LINC01251, AC019211.1, MAN2A2, ELOVL2-AS1, S100A14, GVQW3, PPOX, RNU2-2, ENSG00000234509, ENSG00000205622, BET1L, GPR132, LINC03052, FUCA2, RPP38, KLHL20,
LRPAP1, ZNF793-AS1, MIR4530, TMEFF2, ENSG00000269118, FOXJ1, GALNT10, DUSP3, ENSG00000228737, MOB4, IDH1-AS1, PIK3CA, SLC1A1, TMCC3, HSPA13, AC022929.2, ENSG00000229539, ENSG00000248334, SGK1, RNF213-AS1, RINL, EPO, LINC02875, PMS1, EML3,
GAR1, ENSG00000234784, PLCG1, AC009133.2, GON4L, ENSG00000279796, LRRC34, ZBTB16, SPRY4, MIEF1, CTU1, UQCC2, BRI3BP, FOXS1, CCDC62, SSU72-AS1, MYH6, PDE8B, ZNF691, SEC61A2, AC068205.2, RNF139-DT, ENSG00000242736, UBE2Z, ZDHHC12,
P3H1, TCF7, ENSG00000252473, AC020659.2, ENSG00000224263, CLPSL2, WDFY3, ENSG00000263020, BBC3, LANCL2, TNRC6C-AS1, ST3GAL3, CALU, AC068580.1, ZNF70, EP300, TBCD, SLC50A1, DNMT1, DDA1, APBA1, SH3RF3, LAMTOR3, TRAF3, TBX2,
HINT3, KYNU, BBS2, CIB1, DNAJA1, MTDH, ENDOU, DMTN, TERF2, SNORA37, ARHGAP15, CXCL2, ST6GALNAC3, RTKN, CTBP2, HM13-AS1, ENSG00000225046, MBD6, MTG2, TRAV3, AC099314.1, ERCC6L2, ATPSCKMT, ADRA2B, RPL22L1,
GNPTG, NPHP1, DDX11, EYA3, FLNC-AS1, CCDC66, ENSG00000256984, FAM131C, ENSG00000234690, PFDN4, IGLV1-40, CRMP1, AC087289.5, ELMOD1, RBL1, MAL2, NELFA, SEL1L3, ZNF225, RN7SL444P, GAB1, RPL21P18, RPL38, RCN2, ENSG00000226435,
TEX38, RN7SL337P, CFAP43, YIF1A, AC087289.2, IDS, WNT9B, GID8, AC100835.1, LIN7C, WDR37, AL162311.3, SDCBP2-AS1, ENSG00000267699, HAND2-AS1, AC073896.4, CRIP3, NMT2, ESCO2, MIAT, HBQ1, ENSG00000228288, KHSRP, RPS6KA1, AC015878.2,
ALDH6A1, ANGPTL6, MFAP3, RNF41, KCNN3, SHMT1, ENSG00000261420, HSP90AB1, ENSG00000253549, KATNBL1, SVBP, GPR18, RRAGA, ENSG00000232202, RNASEH2C, CSNK1E, GYG1, FXYD5, ENSG00000271855, STIM2-AS1, TTC21A, ENSG00000257954, PTGDS, GLUD1P2, CLIC1,
NR4A1, TMEM102, ATXN7L3B, RAPGEF6, PIP4K2B, ZC3HAV1, PSMD9, FRG1HP, ZNF350, CDH13-AS2, AL158151.3, VARS1, AC118553.1, PLCXD2, SH2D5, VAC14, AP001107.5, NACAD, MSI2, MIR7849, FABP5P3, KANK3, HSPH1, DCTPP1, PCGF2,
EXOC4, RAMP2-AS1, ENSG00000231231, CFAP298, GADD45A, RPL5P7, ENSG00000228933, TWNK, RHOBTB2-AS1, ENSG00000276718, GOSR2, MPHOSPH9, ENDOD1, AL139288.1, AL009181.1, LRRC58, MSMP, ENSG00000279472, AL021707.3, ENSG00000228782, AL135960.1, ENSG00000228043, NDUFS7, OAZ3, PCNT,
CBX7, MRPL21, BRIP1, KANK1, CDKL3, ENSG00000249673, YAE1, DCAF7, NECAB3, SHANK2, ZNF326, LRP2, PSPC1, RIBC2, SLC9A8, ENSG00000249740, LINC01558, LINC02391, EIF4EBP2, ZIC5, BTG1, ZNG1B, FAM156A, TNF, AL161729.1,
PCYOX1L, EMC7, GNRHR2, AL445190.1, LINC00351, LOC105377155, MEF2A, WNT6, RNU2-63P, KCNN4, CEP97, EIF2B3, ENSG00000282840, STAG1-DT, DIP2C, PLEKHA3, EIF4E1B, DNAI4, GPBP1, DENND4C, TUFM, MSC-AS1, TAF1D, MROH8, C19orf44,
NUDT1, LRRD1, GAL3ST4, LTBP4, LRRC37A15P, ENSG00000279692, PASK, PACRGL, A2M, TLE5, CHRNA5, ADHFE1, PRMT5-DT, LRRC63, PGF, WASH3P, ATP2B1-AS1, CHERP, SNX25P1, SRGAP1, FOXL2NB, BRD2, ZEB2-AS1, LINC01864, ENSG00000279983,
KHDC4, ENSG00000272921, ENSG00000280365, PYCR3, NOB1, DNM2, NF2, HOXC8, DNAJC16, AKAP3, SLC7A6, TOPBP1, ENSG00000262587, ENSG00000235159, PRKD1, ANTXR2, ADGRB2, ZKSCAN2, HMG20A, NR2F2, LINC01215, RRP7BP, PSMB4, SLC12A5-AS1, GRASLND,
ENSG00000225969, AP006287.2, NECTIN2, MX2, RAP2C-AS1, TMEM70, PLAU, AC099063.1, MIA2-AS1, SPRY2, ENSG00000180385, RAB3D, LLPH, THAP9, ANKUB1, LARS2, UQCR11, ENSG00000263809, FHL3, GLUL, RINT1, ENSG00000274562, VMA12, EPHA2, RNU7-26P,
EDN2, BBS7-DT, TUT4, ZSCAN32, LOC101927269, ENSG00000229388, MIR5691, PPP6R2, KIF15, NDUFAB1, RABGEF1, UTS2B, CYP4A11, UBIAD1, AC084018.2, AC022778.1, VCPIP1, RPS3A, SBNO2, TPM3, NKD2, PRUNE2, MIR7-2, CCDC191, PGBD1,
JUNB, LRRC37A3, LIN54, KIF22, UBP1, MEIOB, ENSG00000275348, ENSG00000223635, SLC29A3, ENSG00000274547, BCL6, BCYRN1, AIM2, ASTL, CDCA4, UBL3, SMIM26, PODXL2, ZSWIM4, THBS3, SCARNA2, SPR, ZFHX3-AS1, KIAA1958, TTC41P,
TRIB2, PLA2G4D, ING5, EXOC6B, APP-DT, NPLOC4, NHLH1, LOC124904544, TUBA1C, PLEKHA7, RRAGC, MS4A14, GEMIN4, GLRX, LACTB, AGAP3, PLOD3, MRPS22, SMIM36, THYN1, AP003068.1, CXXC5-AS1, MDC1, ENSG00000251583, ZNF396,
PARP16, AC027307.1, AL590714.1, ASXL2, ARPC4, Z82214.1, REST, NEK5, FOSL1, SNORD14C, RANBP2, BLCAP, NRXN3, SLC37A4, AP003071.1, STARD4, LINC01089, TEAD1, MS4A7, GPR37, ENSG00000244513, EEF1A1P45, NME4, NRAD1, ENSG00000248015,
AMD1, NCF2, C2CD2L, GALNT7-DT, ARF5, MAP2K1, AL357140.2, ACVR1, SPTY2D1, ARSB, ENSG00000236333, ELOA-AS1, KPTN, PIK3IP1, CFAP20, ENSG00000236658, CTPS2, AC092295.1, AC004771.3, CCDC174, COPS3, PEX11G, RNU6-288P, FBXO6, ENSG00000214559,
RSL1D1, MBD5, RBM42, CTSB, SLC12A5, RORC, TAF2, ENSG00000236816, ZMAT2, APOE, ABCF1, TP53RK, SBF2-AS1, ZPLD2P, NUB1, STAP2, PHLPP1, ENSG00000213160, THBD, CREB1, ENSG00000280571, SPECC1L-ADORA2A, CPNE3, DDX59, RNU6-90P,
EGFL8, TMEM132E, RNF215, TCEAL1, GGCX, PRPF40A, EFHC1, TRAV27, ITGA6, JAKMIP3, LOC102724087, RHOT2, GSG1L, KIAA0753, GNAT1, TSPOAP1-AS1, HSPA8, MIEN1, VMO1, ENSG00000278013, VEGFC, EXOSC5, ALOX5, SH3GL1, JTB,
CTDNEP1, SPPL2B, SCARB1, ENSG00000279063, ZNF418, C1orf159, ACIN1, TUBGCP3, SYTL3, GFRA3, IL21R, MAPRE2, BMAL1, RIDA, KNG1, GPSM2, ENSG00000259372, FBXO25, MYO1E, LAMA2, ZIC4, NPRL2, MIR145, LINC01829, CALCA,
LOC105372244, AGPAT5, NDRG2, GNG11, CCDC102A, MIR1-1HG, ERI1, FKBP5, NECAP2, BASP1, TOP3B, NELFE, CDH9, MORF4L2, SARNP, HDAC4, ZNF704, ZNF442, AC018521.3, ZRANB2-DT, SCRIB, IRX4, SLC46A3, RNY4P9, ULK2,
PHB2, PARP14, ZMYM6, AL589843.1, KCTD17, PDGFRB, STARD3, COG4, CCNB3, REXO1, ENSG00000279396, ENSG00000271040, CYP2E1, AC004917.1, CYP4F26P, ENSG00000253603, SLC2A4RG, ENSG00000270136, SNORD3P1, ALAD, LRRC57, CNOT8, ZNF583, TXLNA, XIST,
DDX5, TBC1D3P7, RFT1, SLC25A37, ANKS4B, IL33, COBL, AC015849.2, TEX26, ENSG00000243491, ST8SIA5-DT, ARLN, CPPED1, AC005332.4, ZNF146, ZNF236, TMC7, ZNF804B, ENSG00000271888, NORAD, SDHAP3, PDCD10, BCL6B, TTC16, NEUROG3,
ENSG00000224816, INSIG1-DT, FBXW8, ENSG00000196605, PCP4, LLGL1, SOAT2, DCTN2, SNAP91, LINC00237, TBX1, CDKL1, S100A10, TMEM33, TDRD3, AL355076.2, GBX2-AS1, SNORD1C, NBPF25P, STAT5A, G6PC3, SIMC1, RBMS3, RNF170, TMEFF1,
FGF1, AATBC, FLJ13224, ENSG00000277269, SRGN, ITGB8-AS1, ZSCAN5A, SGK3, PARP3, PPP1R37, SEC23A-AS1, CRLF1, RALA, NETO2, MIR4453HG, VSIG10, ZDHHC2, JOSD2, ENSG00000256500, ENSG00000254635, FAM86KP, NUDT14, ICAM3, TRIM44, ENSG00000267145,
BCAT1, GOLGA8B, ENSG00000261439, OVCA2, SUMF2, GYS1, LINC02981, RN7SKP285, LIG3, CLK3, EEA1, TMEM213, ENSG00000182057, ENSG00000272896, MRPS16, AC005486.1, PNKD, KDM8, MRNIP-DT, HCRTR1, ZNF432, RNF144B, NR4A3, ENSG00000226425, H4C3,
TRBV14, PCDHB11, WASF1, RWDD1, LOC100533852, TVP23B, LOC100289230, FADS2, ZMYM2, ENSG00000260018, R3HDM2, SLC35D1, EIF2AK3-DT, CCDC3, ATF2, OSMR, WT1-AS, MEA1, SSH3, NDUFB9, SP1, ALDOC, DENND2A, AC104506.1, RPLP0P12,
REXO2, LRRC51, MRPL18, RMI2, PAPSS1, FP565171.1, ALDH2, PRKCD, DENND5B, ENSG00000223843, GRAMD1B, ST6GALNAC2, ENSG00000264970, TMEM14B, MYL12A, VPS4B, USP16, SETD3, OTX1, ENSG00000249378, BACH2, RCSD1, ENSG00000249141, ETFRF1, SPATA6L,
AQP7, MCC, CCT6A, IFNAR1, TP53I3, RBM10, ENSG00000232104, ENSG00000272146, CD5, SDCBP2, SLC16A12, ACADVL, RAB21, CTBP1-DT, RNU6-884P, ENSG00000248216, SELPLG, ENSG00000267980, ENSG00000259687, ZNF23, TAF10, NDUFB6, RNU6-1299P, ENSG00000249755, ZBTB7A,
UBE3D, ENSG00000225510, PXT1, DUX4L17, BMPER, VTA1, SLC34A2, CDH20, ANKRD40, LINC01780, USP30, SLC5A7, NLRP4, GOLPH3L, EIF5B, SLC38A9, HRH1, PES1, TIE1, SNAPC4, DRD1, PDCD1LG2, ENSG00000271200, NDUFC2, LINC01987,
FAM114A1, CDC25C, RSPO3, INSRR, NOTCH1, HABP4, LINC03235, PRRC2C, RHBDL1, CSTF2, SBDS, MED19, C8orf34, ACD, GTF2A1-AS1, SOD1, ENSG00000213310, OGG1, ZBTB8A, ZNF775, BATF2, HMOX2, ENSG00000267764, ENSG00000283208, ZNF343,
GATC, LRP11-AS1, LINC00574, STYK1, AL359915.1, POLR2C, ZC3H3, ENSG00000260498, PKN2, MINDY1, LOC100288637, AEN, ENSG00000260572, BORCS5, RELT, AC092119.3, FBXO42, AC010761.6, ENSG00000237854, YPEL3, SUSD1, UNC45A, CTSC, RPUSD4, SERINC4,
TRIP13, AC011601.1, MIR4679-2, STAU1, ENSG00000250508, CENPW, ENSG00000228481, MTCL1, ZNF786, KDM1A, MGRN1, ACSL6, AKAP1, ENSG00000184220, GPR176, PALM, AL023806.1, ZNF32, NPHP3, TMEM92, STX18, NT5DC1, AC022447.6, AC011518.1, PELO,
DNAJC10, ACOT2, LINC01095, B3GNT7, CCDC85C, DYNLT2B, MRPS28, SMAP1, LINC01353, IGDCC4, ENSG00000223478, DPP7, CLASP2, PTDSS1, CNN2, IGLV2-33, ENSG00000280211, SRSF8, AK6, NEK1, ENSG00000278039, HRAS, KRTAP2-3, MT-TE, RHOH,
FEV, CIART, SRCAP-AS1, ENSG00000232983, FBLN5, CLK4, MCIDAS, GOPC, AC004837.2, EIF2B2, ENSG00000270069, EIF4A1, ENSG00000266575, NOG, SBNO1, NUDCD2, EXT1, PKN3, CADM3, TFDP2, UBE2E2-DT, SNORD33, MIR6090, COL4A2, IPO11,
ENSG00000278113, POLDIP3, PHF3, DIP2C-AS1, MCAT, FSIP2, LMBR1, KLHL13, ENSG00000257818, CCL8, AC115618.1, TTC9B, UQCRC1, PYGO2, RAMP1, PPP2R2C, INSYN2B, RDXP1, CDK18, APAF1, PARP8, UCHL3, MIR1302-3, ENSG00000282413, PIK3R4,
MLYCD, CTNNAL1, ENSG00000261437, MTIF2, SSC4D, ENSG00000267322, CCN2, SYT3, ENSG00000277496, ABCB10, BCAP31, SH3BP2, IL20RA, TBC1D9B, TKFC, B9D2, MKI67, P2RY6, MMS22L, PCDHB6, AC026202.3, IRF8, PRDM9, AC015795.1, RPL32,
FAAP20, IGLV1-36, LINC00937, KSR2, ZNF580, BICDL2, SEC13, LINC02482, BTBD7, ZNF529-AS1, Z97205.1, DDX54, CHP1, WBP2, MYO5C, LMBRD2, ABCA15P, TMC1, GOLGA7B-DT, ABHD17C, ENSG00000273297, EXO1, ENSG00000261804, LOC101928450, SCTR-AS1,
MAGEC3, CLDN5, TAF1C, TAF1A, RNVU1-19, PIP4P2, PROZ, AC006511.4, PODNL1, DRC12, ENSG00000182621, FAM161A, NSFL1C, HERPUD2-AS1, ISG20, MIR4518, ENSG00000259068, RPLP2, COMMD6, H2BC4, CLOCK, ENSG00000235944, COQ6, AKAP13, HAS1,
ENSG00000271680, BX322234.2, ENSG00000232734, BMERB1, RCC1, PCGF3-AS1, PRPH, MARCHF5, MPRIP, IDH3G, AP000355.1, AC079834.2, GTF3C2-AS2, GEM, ENSG00000258999, SMCHD1, CNEP1R1, LINC01234, BBS12, PAX8-AS1, SPAG7, FAM184B, AL451007.2, SLC25A20, TGFBR1,
EMX2OS, SERPINA5, SYTL1, CREB3L2, ENSG00000154874, TSLIG3C, LEF1, MEDAG, AC011468.5, PSMA4, HSD52, ATP5PDP1, DBNDD1, LSP1, ZNF365, ENSG00000233797, LOC105370947, ENSG00000248925, PPP1R26, LINC01162, OXTR, ZNF155, AL160271.2, PALM2AKAP2-AS1, LDLRAP1,
ENSG00000257341, APLP1, CLPP, GRAMD1A, DNAJC14, ZNF266, ENSG00000269473, AC008608.2, FKBP11, SNORA13, BAK1, ENSG00000242147, TOP3A, AJUBA, TSPAN14, ENSG00000219487, ARHGEF10L, SNAI1, ZNF438, RPS19BP1, CECR2, RWDD3-DT, SRR, FAM111A-DT, TMTC1,
UNC80, RAB27A, RASA2, KCTD9, TFPI, SNORD95, NUDT18, SENP6, CORO7-PAM16, PHKA2, ANKRD13C, AKAIN1, CLIC4, OPCML, RNF113A, PPP1CC, POLR2J4, MIR6728, PSMD11, MLLT10P2, KAT6B, ATP5IF1, RHEB, DNAJB6, EPS15,
TSPAN10, SRD5A3-AS1, C20orf96, MACROH2A1, ENSG00000259251, LBH, MANSC1, SERF2, TRIM9, NOP14, AC022098.4, AXL, TNFRSF13C, HECTD2, AC005837.4, HLX-AS1, KCNS2, RNU6-92P, PARN, WDR74, ZNF135, CHIC2, YAE1-DT, BUB3, H4C6,
ASB5, IPO9, TTC36-AS1, MOSPD3, EPHB1, ISM1, BIRC3, BACE1, ENSG00000249085, GGA2, GYPC, LRRC3-DT, RPL7A, ZNF736, TENM4, CDC23, MCM8-AS1, SEC24A, RNU5E-1, PIAS1, ANXA7, ITGA4, UBL7, SREK1, LOC101929657,
CNTN2, STIMATE, ENSG00000179277, ACBD3, ENSG00000257718, ACADL, ACAD9, S1PR3, ENSG00000280157, RFX5, ATXN7L2, STXBP1, TRBV5-1, USF3, GTF2IRD1, KDR, E2F4, ENSG00000258704, MPND, LINC00473, GALT, TMEM267, POC1A, FAM91A1, ARHGEF6,
PCDHB9, TENT5C-DT, JOSD1, ENSG00000272172, BRIX1, CLCN7, IRS4, WASHC2A, DHX9, NR3C2, AURKB, ALDH18A1, FAM225B, EIF4G1, RPS12, AC010761.5, BLTP2, RAB5B, CDC42EP2, SNORA26, ENSG00000226268, EML4, LOC124900175, TRAPPC13, CBLL1-AS1,
TOMM20L, PSKH1, EIF2B5, GRIN2A, ATP6V1F, ARFGEF3, SLC2A2, HDAC4-AS1, ENSG00000249359, TTC9C, FYTTD1, ENSG00000270024, KHDC1, SCARB2, ENSG00000265982, CALCOCO2, PDZD7, GRM2, PIP4K2C, RNU6-550P, CRTAM, UQCRC2, TFAP2E-AS1, PJA1, CCDC198,
DLG3, ENSG00000263293, ZNF843, EXOC8, SNORA57, ACTR3C, AC145423.2, MEIS2, SPRYD3, ZNF66, KIRREL3-AS3, ENSG00000267022, COG5, RAB8A, LRRC20, RNA5SP243, ENSG00000283299, MRPS34, RNASEK, CCDC110, GNB1, SORBS3, MAFK, RNVU1-26, ARHGAP19,
HSDL2, AKNA, AC243967.3, AC025048.1, RPL23AP7, SRP9, ENSG00000278922, ARFGEF1, RGS14, PTPRM, SMC3, ENSG00000253535, PITX3, EIF3KP1, PARD6B, SH3BGRL, TOP1, CRTAC1, RAF1, DUSP15, RCVRN, DLST, MIR4665, COLCA1, NID2,
BSDC1, ZNF783, ELK1P1, ENSG00000256385, NMU, PPP1R42, ZC3H12A, AJM1, NLGN2, PRR23B, AL391421.1, PHF7, PDZD9, ENSG00000268889, FIBCD1, TRIM33, ENSG00000204055, RIMS1, RNU6-678P, SLC2A12, ERICH6, AL357054.4, KCNB2, ZNF134, FLAD1,
RMDN3, GK, FUCA1, ZNF436-AS1, UBE2R2, RAB5A, MYOM3, GPN1, ABO, CCDC90B, CEP43, ENSG00000255872, TRAPPC3, MICAL2, KCNJ5-AS1, SSB, PPFIA1, PPP6R3, BRMS1L, ZNF212, SRXN1, ATP6V0A1, LUC7L, SAMD14, PHACTR1,
MRPS27, MAP4K1, TMOD2, SNAP25-AS1, SGPP2, TRMT5, LOC124903670, ENSG00000229947, FBXL18, AP003419.3, C1orf74, AC093152.1, RHCG, ENSG00000231160, XRCC3, B4GALNT1, IRAG1-AS1, ZNF93, NACC1, CLNK, CPT2, PUS10, RDM1, ZNF337-AS1, EFCAB14,
ENSG00000220412, TXN, TCTN3, ZNF594, CENPS-CORT, ACE, PTGER4, DNAJC7, TRCG1P, TMEM245, PNPLA3, ENSG00000254610, SULF2, TTC12-DT, C2CD3, RAB40B, CFL1P1, SLC60A2, ENSG00000226803, ENSG00000259338, MNS1, AC134772.1, ENSG00000268173, RNVU1-4, CXCR4,
ENSG00000261202, PCDHB14, USP4, RBFOX1, FAR2-AS1, HERC6, DNAAF8, SNORA44, BICD2, SNU13, ARK2N, ENSG00000270299, TRIM46, SNX3, STYX, ZNF384, MAST4, GDI2, MAT2B, ENSG00000261071, TAS1R1, SLC31A2, H3P42, SPATA4, TMEM219,
GNAI3, WIPF3, RAD54B, TMEM11-DT, H6PD, EHMT1, ITPKB, FBN3, DCAF13, PLP1, DICER1, PLAC1, LRRC61, PDGFD, DEDD, SNHG29, OPA3, ADGRG1, CDCA5, SNRNP70, SNORD35A, GRK3, LINC02174, ENSG00000235510, YARS2,
JARID2, RN7SL38P, ADAM8, IKBIP, TMEM272, LOC100419928, RNF25, ARHGAP28, CERS5, NEMP1, SRFBP1, LOC124900208, PLCD3, ENSG00000273571, MAN1B1-DT, COL11A2, NIP7, RNF19B, PPFIA2-AS1, MSN, RASGEF1C, ANK1, IBA57, GTF3C5, ADAT1,
ITGA5, ENSG00000179038, MACROH2A2, DHX40, ENSG00000249996, GCA, NIPAL1, LINC02577, RPS7, DGKE, ZNF556, HAUS5-DT, GOLGA3, MAK16, ENSG00000278333, STK3, ERVK3-1, ENSG00000273129, DSCAM-AS1, PMPCB, AC005759.1, SLX9, SCGB1C2, CDKL4, AP2S1,
IKBKE, GBA1, AC017100.1, AC024267.6, BATF3, COL12A1, PTP4A2, SCFD1, FAM135A, LINC00189, RASGRF1, PCSK4, AC007405.3, ZNF37A, ZNF18, LATS2, DHTKD1, SLC25A30, ZNF880, HERC5, PCDHGB5, SNORA72, TFAM, ASB8, C18orf32,
ZNF280D, AC060766.4, BPGM, RUNDC3A, FLII, CFAP99, SYK, FGF7, TRMT9B, ENSG00000243024, LCMT1-AS1, NAA80, PEX11B, MRPL44, ZNF2, CYFIP2, CTSF, GBP6, PBX1, ADK, CCDC8, ENSG00000260678, SOCS4, CASTOR1, SNORD114-28,
HNMT, AP005432.2, MED27, AC254629.1, RNA5SP51, DCUN1D4, METTL25B, TTK, YWHAZ, ZNF20, FAM124A, CNTN3, RBM15, IFT56, AEBP2, GRK2, GNG2, SLC37A1, EPS8, DRC10, TKT, AL121892.1, NFKB1, AC110769.2, AFG2A,
FOCAD, FERMT3, TMEM237, OBSCN-AS1, ENSG00000235298, ARID4A, C8orf82, AC073263.2, UBQLN2, AP003396.3, ENOPH1, RNF11, PATJ, HSD3B7, MYNN, LINC01969, INO80B-WBP1, FERMT2, ANG, HMGN1, IBA57-DT, ENY2, DNAAF1, CDK8, MYC,
AL138995.1, GS1-24F4.2, HID1, VPS33A, ASPSCR1, PCDHGA4, RUBCN, ADCY5, AC132872.1, EPN1, ENSG00000223506, ENSG00000259753, ENSG00000254860, CBFB, CEP120, ERG, RNA5SP283, MAGEB16, AATF, TESK1, DSEL-AS1, APMAP, LSM2, PTPA, MCCC1,
ADAMTS17, ENSG00000255400, SMARCD3, DHRS9, GPANK1, LOC124904795, SIGMAR1, ENSG00000267282, SHLD1, POLR1C, HOXC9, GFOD1, SMYD2, ENSG00000283151, KCNQ3, MLXIPL, PRICKLE3, GSTO2, NT5C1A, VWA8-AS1, ENSG00000235108, LINC02643, JMJD1C, ENSG00000240429, LECT2,
NUDT22, SYNGR4, CCDC107, MANBAL, DHRS12, AAR2, ADISSP, XRN1, SAMM50, NIT1, ENTR1, KRTCAP3, ENSG00000217746, ADAMTS6, FHL1, CCNG2, ENSG00000238279, ENSG00000111780, ENSG00000218180, SLC30A7, CGN, STXBP2, LOC112268270, KLHL42, PPP5C,
ATG9A, CHSY3, KIF12, ARHGEF3, ZNF252P-AS1, ENSG00000259505, ARK2C, FAM149B1, TREML4, RNU7-95P, ADGRL1-AS1, CHRNA7, LINC01074, AMMECR1L, TBC1D1, RNF103, ATP1B3, MAP3K9-DT, SH3GL2, C8orf44, GDF6, AC021016.3, SCN5A, AC004706.1, SCOC,
STXBP5-AS1, FGD6, ENSG00000259763, TYW1, FAM174A, SFRP4, ENSG00000280302, RNU7-1, CTR9, GLT1D1, RHOF, NRF1, SLC60A2P1, CNOT7, Z98749.1, ENSG00000239500, TMSB4XP4, FYN, ENSG00000274310, ZFYVE27, CACNA1A, TTC28, DRD3, TNNT1, CNIH1,
PCBD2, AC010761.1, CST9, LTV1, LYPD6, RPL39P16, TMUB1, AC244453.2, UMPS, PCDHGA1, TLCD4, ACSBG2, CHTF18, CADM2, ENSG00000246596, ENSG00000246250, NEFM, ENSG00000259164, MRPL46, DBR1, ENSG00000223505, RAD18, RASA3, MIRLET7I, ENSG00000245694,
EPG5, SRPRA, ALKAL2, ENSG00000203321, ENSG00000271253, RN7SL774P, AL691432.2, TIGD1, SUCLG2, DDHD1-DT, C4orf46, CHI3L1, MTSS2, NUP153, GLCCI1, SEZ6, ENSG00000172746, C2orf68, IGF2BP1, LEAP2, CCL4, CDPF1, STAT1, LOC101927702, ENSG00000277509,
DNAJC3, FAM86DP, GLIS3-AS1, ENSG00000234571, TRIB1, CPNE7, ENSG00000245768, NRG1, HOXB9, TMEM51, SNRPA, EPHB3, PRKCQ, MIR4322, KLHL7, ARHGEF12, KCTD21-AS1, ACVR1B, MIR6860, FAM133GP, MCM3, SLC26A5, MTA1-DT, NXPH3, SKA2,
KIZ, ANK3, KCNC4, CCDC25, CLDN14, ZC3H12C, CDH4, TRPC4, AC011474.2, WIF1, NUDT21, MYO16, TMEM200B, ZSCAN31, RN7SL446P, ENTREP2, CKAP5, RNU6-1177P, EFEMP1, ERV3-1, FGFR3P6, PKNOX2-DT, FLI1, PRH1-PRR4, ENSG00000266959,
PCDHA2, H2AZ1, MPP2, ST6GALNAC6, CHAC1, TMEM243, LINC01849, AC022098.2, ORMDL3, PAPSS2, RBM20, PCDHGA7, ENSG00000228801, FBXO11, IFI6, AC016405.2, RPL36AP37, ARRDC1-AS1, ENSG00000227436, STAG2, EXOC7, MS4A15, HTD2, PNPLA7, DAB2,
SLC27A2, MST1, MEN1, GLO1, ITGAE, PSMB7, AC024575.1, H2AC13, MON1A, ENSG00000231294, ARMCX5, PDHX, STAG1, NXPH1, HES6, CDH7, IMMP2L, AL133481.1, RPSA, EID1, KCTD18, DLX2, NATD1, NHP2, DLC1,
MCM4, ENSG00000255144, CDR2, ENSG00000215464, SYT1, EIF4ENIF1, ENSG00000230142, PRMT6, DHPS, ECPAS, PIK3R1, MIR130AHG, TRIM68, MTG1, ENSG00000279584, NR4A1AS, ZNF460-AS1, MAP3K6, LEMD3, PKN2-AS1, SLC6A13, DR1, CFAP92, SLC6A15, ENSG00000248668,
C11orf71, AC108134.3, MLXIP, RFX2-AS1, ZNF655, SYNE1, ZHX1, ARL8B, TMED7-TICAM2, SUPT4H1, ENSG00000248626, RCOR3, TRAJ33, CARD10, DHODH, AHCYL2, UNC13D, CACNB2, SLC16A9, ANKRD45, MICU1, AC092667.1, SRP14-DT, HAP1, ARAP1,
PIK3R5-DT, ENSG00000226886, SCD5, SGCB, NSL1, ENSG00000278893, SDF2L1, KIAA1671, NDUFA7, MIR584, SLC18B1, ENSG00000227487, FAM81A, ENSG00000224662, LGALS3BP, TRMT10A, AFF3, SNRPD2, DNAJC9, ENSG00000268790, PSTPIP1, AC008735.2, PRCP, EFCAB13, AC024651.2,
CHRM1-AS1, ZNF268, CENPP, WNK1, SLC35D4, NAGS, WDFY2, CSGALNACT1, LMO7-AS1, AL034548.1, DMWD, LINC01671, ZNF761, RNU6-652P, IL12A, FRS2, FIRRM, MT-ND4, CYB5R4, ENSG00000272459, PMVK, EMD, CD48, PPT1, WDSUB1,
PGAP3, SLC30A2, FAM131B-AS2, KDM4C, EDEM1, WWC2-AS2, AC051619.6, MT-TP, LLPH-DT, CFAP65, ENSG00000275625, SLC8A1, MRPL24, DNAJC1, H3P34, ARHGAP22, MID2, AC024909.1, RLF, PLIN5, EHHADH, PLLP, TEX9, SAMD4A, PFKFB4,
USP13, DNM1L, AL590227.1, ZNF654, RSPH14, WDR81, TFRC, LINC02118, ENSG00000276784, ENSG00000259238, SERPINB8, MPZ, THAP7-AS1, LINC02872, ACTL6A, WDR45B, SYBU, MCFD2, RN7SKP175, THAP5, TFAP2A, PIGT, CDKN1B, ATP8B3, CTNNBL1,
ENSG00000234233, VAT1, GPC6, GOLM1, ALDH3A1, ADCYAP1R1, GDF5, C11orf65, MED17, IGFBP2, ENSG00000223725, PDK1, ANKRD27, NBR2, ABCD3, DCTN6, ENSG00000261130, RPL32P27, DENND6B, HLA-DOA, ENSG00000261595, FGD4, PLS1, SLC2A8, ENSG00000270344,
EVL, TCF25, ZDHHC21, TFIP11-DT, FABP5, SEMA6B, EMC2, XPO6, SLC12A2-DT, TAF4, ENSG00000275772, ENSG00000273734, USP14, ENSG00000280607, HMCES, SCGB3A1, CBX1, ENSG00000227540, TICAM1, CDC40, PDIA4, NIPBL, CPLX1, MT3, ARHGAP11A,
INPP5D, GOLGA5, LHX4, BX323046.1, TOP1MT, TYRO3, PARAIL, BCRP2, PHKB, IP6K2, U2SURP, CCDC163, PTRHD1, MIR1258, RPLP0, MTUS2, TRIM2, CKLF, ZNF48, ENSG00000249572, CDKN3, EPHB2, DIO3, ZSWIM7, TOM1,
ENSG00000145075, MYO1F, TRIP11, ZNF813, SARAF, ANKRD20A3P, RASL11B, LRGUK, ENSG00000237351, ENSG00000235655, RGPD5, TMEM120A, ATAD3B, IDH1, AC006483.2, ENSG00000163602, PPIL2, ZFP90, STRC, LINC00664, HSPBP1, NRDE2, FTO, ZNF473, C9orf78,
LMBRD1, ENSG00000277986, GOLT1A, PAXIP1-DT, UBA3, RNF216, MRPL14, HES4, ENSG00000186301, SIPA1L1, FGF14, MMAB, NUP35, IL6R, TBC1D19, LINC01011, RPL13AP19, NABP1, LOC730668, UQCC1, MRPL53, RPL23AP79, CCDC34, SGTB, APOO,
ANKRD37, RNASE6, WAPL, PCDH10, TRAPPC12, NOL9, SHB, NOVA1-DT, TNFSF9, TLR3, ENSG00000267422, HOXC4, AC017015.2, TMEM181, RASA1, SUN2, ENSG00000264187, AKAP11, PPP2CB, SLC35G2, IQCH, ZNF333, RNF26, ZBTB21, NEK2-DT,
DICER1-AS1, PHOSPHO1, RNU6-8, EIF2S3, ENSG00000226822, CTH, HLX, TMEM115, TBCB, CCDC102B, UBALD2, OXA1L, DKFZP434A062, CFAP251, AC005013.1, DAGLB, C19orf38, RAPGEFL1, CBX8, GPATCH11, ZBTB18, RNF217-AS1, MTF2, IGLV9-49, FAM120AOS,
CCNJL, TMEM258, FLOT2, C8orf76, NFYC, ACTR10, CENPX, HEXIM1, PIP5K1C, ELF1, CABLES1, SERPINB1, AKTIP, ZNF417, IL5, ENSG00000279430, ENSG00000214999, TRAV40, OGFOD1, GREB1L-DT, KCNAB2, RGL4, EEF1B2, GPRASP3, FAM219B,
SOCS5, ESAM-AS1, ECSIT, TRAIP, ENSG00000280046, LRRTM4, GDAP1, SMURF2, EML5, SERTM1, ENSG00000253105, AP001432.1, MAPK11, RILPL1, ENSG00000251604, IWS1, TSR1, TRGV7, PABIR1, PTPN5, ADAMTSL2, DUSP4, MPZL3, CHD2, NKAIN4,
UTRN, POU2F2, EPHB4, AL157392.3, ENSG00000156273, H3P1, ENSG00000266929, POT1, RPS2P46, NPC2, HDAC11, ROCK1, MAP3K9, METTL9, CRABP1, MAP4K5, KIF5B, PVRIG, PECR, RPS27AP16, ENSG00000214111, ENSG00000272180, N4BP1, HSF1, PARP2,
C9orf163, AC243829.1, RFX2, SCNN1G, TPCN2, CHRNA4, ENSG00000259475, SWT1, BICC1, JMJD1C-AS1, HMGA2, AL353740.1, NOXA1, RNU6-1236P, ACP7, NUMBL, GPC1, ENSG00000279157, ENSG00000226419, C17orf58, RELCH, MTREX, NUDCD1, WDFY4, CALM1,
DUSP6, PLEC, TMEM147-AS1, PAEP, EPB41L2, LARP6, RDH10, C5orf22, FOXL1, LOC124903956, ZNF791, IFI16, CCT7, ARMCX6, METTL26, YAP1-DT, ENSG00000237879, ABHD14A, LOC107985792, IGHV7-34-1, ITGB6, PSMA1, RSPH4A, CRACDL, ENSG00000144455,
TUG1, RPS21, RBKS, COG3, NUF2, LRRC28, LACC1, ZNF284, AC012313.9, B4GALT6, RPL19, ZNF282, ERP27, NUP62, ABCB1, AL161756.1, SGCE, ZNF132, ENSG00000259269, CHKB-DT, ENSG00000273345, SYS1-DBNDD2, PARD6A, RNA5SP199, ENSG00000260430,
CDH5, STAU2, ABHD1, SYNDIG1L, UBAP2L, GPR20, AC007223.1, AIMP1, ZNF385C, ENTPD2, ENSG00000234076, AC011815.1, AC142472.1, GATD1, TNS3, MTMR10, STIMATE-MUSTN1, CMTR2, RASGEF1A, ZFYVE21, RNU5F-2P, LAPTM4B, MAPK14, OXGR1, ENSG00000175170,
ENSG00000254279, UBR3, HOXA10-HOXA9, POLN, MC3R, PCDHB15, CRCP, CD274, PAK4, ENSG00000225360, IKZF4, TMEM223, NPTN, ENSG00000257221, HEXA-AS1, SHF, ZNF821, NAT10, CD200R1L, ENSG00000239539, TTLL13, DHX29, LINC02722, ZDHHC24, ENSG00000261431,
LINC02739, KCNJ2, IRF7, C1orf198, SART3, MAEA, RCHY1, TULP2, RNU6-992P, CEP85, PLEKHM2, ENSG00000261471, CNTN4, ARFIP2, XKR9, ATP5F1B, DYNLRB2, FSTL3, MAPK6, DNAJC21, GTF2H2C, FEM1A, AIFM1, ICE2, CACNB1,
ING2, AC100791.2, ATOSB, TEX15, COQ7-DT, CWF19L1, SCAF11, ENSG00000253379, RAB3GAP1, LINC01778, KLC4, CYBRD1, MADCAM1, HIRIP3, ENSG00000225880, CILK1, SCAND3, ENSG00000250629, H3P36, ENSG00000261717, AC078962.1, SNRNP40, CLEC16A, LRIF1, AL445490.1,
TOMM7, SYP, RMDN1, RPL18AP16, RNF39, STX11, HPCA, CARNMT1, GTF2H4, PTPRJ, CTBS, ENSG00000254333, PTGR1, MIR301B, FGF19, HPS5, FAM86B3P, NDUFS1, RBMS3-AS3, PTH1R, ENSG00000232480, TOB1, KMT2E, NDUFAF5, CENPO,
LINC00452, GABARAP, DNTTIP1, WWC2, GORASP2, RPL35P3, ZC3H10, ST6GAL2, SEPTIN2, LINC02800, ZNF724, NAA40, CLEC12B, CDKN2C, LOC124900886, AC116036.2, AC009063.1, GTPBP8, AC018521.2, ITGB5, SLC24A1, TM7SF2, IL27RA, KCNN1, ENSG00000256966,
KCNIP1-OT1, AC084809.1, CIDEB, GTF3C4, H2BC7, HIC1, CDIPTOSP, HBP1, STK32C, LINC01637, FPGS, MTNR1B, PPP1R35, COL21A1, ENSG00000256594, EBPL, AL645941.1, CHAT, GNPTAB, SPNS1, RNF8, TACC2, HSPA5, FICD, MTERF4,
GAL3ST1, CTDP1-DT, ENSG00000250264, TEC, LINC01734, MATK, FRG1-DT, WDR41, ZMIZ1, ZCCHC2, SPART, CFAP184, AP1G2, DNAJC27-AS1, RPSAP31, LOC646548, GRM8, CH25H, TYW3, DYNC1H1, Z97653.1, SHISA4, ENSG00000231770, RPP40, NTF3,
PTER, EPS8L1, ZFPM1, YPEL3-DT, ENSG00000255992, C1orf52, LMTK1, TIAL1, TAS2R2, ADPRS, ENSG00000274798, ENSG00000224079, DNASE1, ENSG00000203761, RHBDF2, ENSG00000244879, WEE1, ERBB2, AC005753.1, TRIM4, ENSG00000171714, RAB33B-AS1, TRAV36DV7, GDF9, ENSG00000217094,
DTX2, LOC124900193, ZNRF1, BRMS1, DNAJC24, CAP1P2, SLC26A7, F12, ENSG00000253290, NCK1, RUFY4, KANSL3, ETV5, HIKESHIP3, ENSG00000244283, NRG3, RFC4, RNU6ATAC19P, SLC25A19, ENSG00000280320, SLC29A2, RNA5SP146, GPER1, ENSG00000280229, TOLLIP-DT,
CYGB, RASSF1, H2AC20, HELQ, DNAJB12, FAM220A, MARCHF1, AC008897.2, AC004597.1, ZNF503, PRKRIP1, ENSG00000267530, FLNA, BAG2, RAB5C, H1-4, PRIM1, WDR3, DENR, MTCH1, SEPTIN6, OSGIN2, AC098934.4, AC127526.1, C8orf88,
CLDN1, CNMD, CALCP, CLK2, RN7SKP210, SPTLC1, PPP1R1C, NARF, PLEKHA1, TRIM49D2, CARD8, CTIF, HDHD5-AS1, SLIT1, PHYH, DNAI3, HEXIM2, WDR83OS, ENSG00000228616, FAM131A, ANKMY1, CWC22, LOC105370103, ENSG00000228757, SNORD124,
PRPF39, ENSG00000226767, SGPP1, SSH2, ENSG00000227838, CDK20, ENSG00000230618, CENPF, SLFN13, SLC44A3-AS1, AC073957.1, MIR4787, UCKL1, CXCL6, OXLD1, EEF1G, POLR1F, NQO1, ANO10, GALNT17, SUB1, LAMA1, NCOR2, KDELR2, ITGA8,
AL023803.3, NUP93, ENSG00000255234, CATSPERD, TAOK1, TSSK3, PHLDB3, GLRX5, RIMS4, SNX30-DT, EGR2, AC034102.6, GPAA1, ENSG00000268061, FBXW2, LONP1, ALDH1L2, ENSG00000226659, LINC02930, ATAD2, MB21D2, LINC02090, CLCF1, KCTD1, MT-TQ,
ENSG00000259347, ENSG00000280359, LRRC4C, NBN, KIAA1217, PRAME, MTERF3, PRR5, MT-TV, ZC3H18, ZNF8, ADNP, SOX10, AC116021.1, CCL3-AS1, AL662884.1, GAS5, NPM2, AF111167.1, ENSG00000227141, ARHGAP12, LYSMD4, ENSG00000233825, DZIP1, ENSG00000272297,
AOPEP, CA11, LOC101927572, GLIPR2, RASSF8-AS1, SPSB4, ENSG00000267751, WASF3, CDK11B, ABHD17A, EXD2, LAMP1, SCAMP1-AS1, C1QBP, LINC00629, CHRNA3, SMARCAL1, AC008592.2, ADAMTS9, ENSG00000253919, SPHK2, ENSG00000231468, MNAT1, SDE2, ABRAXAS2
